# lifetime

Organism: Homo sapiens
Source: Harmonizome dataset GeneRIF Biological Term Annotations
Set type: biological term
Association: gene-biological term associations from literature-supported statements describing functions of genes
Measurement: association by literature curation

Genes (59):
ADAM10, ADAM17, APOE, APP, BDNF, BMPR2, BRCA1, BRCA2, CASP3, CDH1, CDKN2A, CETP, CFH, CHRNA4, CHRNB2, CLOCK, CNR1, COL1A1, CRHR1, CRP, CTLA4, DCANP1, DIO1, DRD4, EGFR,
FHIT, FKBP5, FLCN, GABRA2, GBA1, GEN1, GRIN2B, GRN, GSTT1, KRAS, LRRK2, MFN1, MLH1, MSH2, MSH6, MYH6, NF1, NOS2, NR4A2, OPRM1, ORC3, PTEN, RASSF5, RET, S100B,
SLC6A3, SLC6A4, SNCA, SOD2, SRY, TERT, TF, VCL, ZNF804A
